# Melkersson-Rosenthal syndrome

Organism: Xenopus laevis
Source: Alliance of Genome Resources disease annotations
Evidence codes: IEA electronic annotation

An idiopathic syndrome characterized by one or more of the following; recurrent orofacial swelling, relapsing facial paralysis, and fissured tongue (lingua plicata). The onset is usually in childhood and relapses are common. Cheilitis granulomatosa is a monosymptomatic variant of this condition. (Dermatol Clin 1996 Apr;14(2):371-9; Magalini & Magalini, Dictionary of Medical Syndromes, 4th ed, p531)

Associated genes (1):
- mhc1-uaa.L (major histocompatibility complex, class I, UA alpha chain L homeolog): marker via orthology, IEA based on HLA-A (Hsa)

Identifier: DOID:1761
Synonyms: cheilitis granulomatosa; Cheilitis Granulomatosa, Facial Neuropathy, Orofacial Edema; cheilitis granulomatosa of Mescher-Melkersson-Rosenthal; Granulomatous Cheilitis; Macrocheilia, Facial Palsy, Edema; Melkerson Rosenthal Syndrome
Parent terms: is a urticaria; is a facial nerve disease; is a cheilitis; is a syndrome
